Organism: Mus musculus
Source: MSigDB 2026.2.Mm, Mammalian Phenotype Ontology

Members (7):
Ahr Cers4 Ctsl Fa2h Hr Lbr Mpzl3

Set: MP_DILATED_PILIARY_CANAL
stretched or widened aperture of the luminal space of the tubular connection that is found between the epidermal surface and the most distal part of the hair follicle inner root sheath and contains the hair shaft; the infundibulum is the opening of the hair canal to the skin surface
Exact source: MP:0030571
